MP:0000108 midline facial cleft
Mus musculus, Enrichr library MGI Mammalian Phenotype 2017

Set type: genes associated with a phenotype

Genes (13):
Alx3, Apaf1, Cecr2, Fbxo11, Grhl2, Gtf2i, Gtf2ird1, Rdh10, Shroom3, Ski, Tacc3, Tfap2a, Zeb1
